# Absent sperm flagella

Organism: Homo sapiens
Source: DisGeNET, all sources
Class: Finding

Score 0.1 to 0.3 (7):
- DNAH1 (dynein axonemal heavy chain 1)
- CFAP44 (cilia and flagella associated protein 44)
- CFAP43 (cilia and flagella associated protein 43)
- ARMC2 (armadillo repeat containing 2)
- QRICH2 (glutamine rich 2)
- CFAP251 (cilia and flagella associated protein 251)
- FSIP2 (fibrous sheath interacting protein 2)

UMLS: C4539786
